# ID1

Organism: Homo sapiens
Source: Enrichr library Enrichr Submissions TF-Gene Coocurrence
Set type: genes that most often occur with a transcription factor in gene lists submitted by users
Resource: http://amp.pharm.mssm.edu/Enrichr

Genes (299):
ACTA2, ACTB, ACTG1, ADAMTS1, ADM, AHNAK, AKAP12, ALDH1A1, ANGPTL4, ANXA1, ANXA2, ANXA3, ANXA5, APOE, ASNS, ASS1, ATF3, ATP1B1, AURKB, B2M, BAMBI, BCL3, BHLHE40, BIRC5, BTG1,
BTG2, C3, CA2, CAV1, CAVIN1, CCL2, CCN1, CCN2, CCND1, CCND2, CD24, CD44, CD74, CD9, CDC20, CDK1, CDKN1A, CEBPB, CEBPD, CELSR1, CITED2, CKB, CKS2, CLU, CNN3,
COL1A1, COL1A2, COL3A1, COL4A1, COL4A2, CRABP2, CRIP1, CRIP2, CRYAB, CSRP1, CSRP2, CSTB, CTDSP2, CXCL10, CXCL12, CXCR4, CYP1B1, DCN, DDIT4, DDR2, DHRS3, DKK1, DLC1, DPYSL2, DSP,
DUSP1, DUSP4, DUSP5, DUSP6, EDN1, EFEMP1, EFNA1, EFNB2, EGR1, EMP1, ENC1, ENO1, EPAS1, EPHA2, EPHX1, ERRFI1, ETS2, EZR, F2R, F3, FABP5, FHL2, FLNB, FN1, FOS,
FOSB, FOSL1, FOSL2, FSCN1, FST, FSTL1, FTH1, G0S2, GADD45A, GADD45B, GADD45G, GAPDH, GBP2, GDF15, GJA1, GLUL, GNG11, GPNMB, GPRC5A, GPX3, GRN, GSN, GSTP1, H1-0, H1-2,
HBEGF, HERPUD1, HES1, HMGB2, HMOX1, HOOK1, HOOK2, HSP90AA1, HSPA5, HSPA8, HSPB1, HSPB8, HSPH1, HTRA1, ICAM1, ID2, ID3, ID4, IER2, IER3, IER5, IFITM1, IFITM2, IFITM3, IGFBP2,
IGFBP3, IGFBP4, IGFBP5, IGFBP6, IGFBP7, INSIG1, IRF1, IRS2, ISG15, ITGA6, ITM2C, JAG1, JUN, JUNB, JUND, KLF10, KLF2, KLF4, KLF6, KLF9, KRT18, KRT19, KRT8, LCN2, LDHA,
LGALS1, LGALS3, LGALS3BP, LITAF, LMNA, LRIG1, MAFB, MAFF, MARCKSL1, MGP, MGST1, MKI67, MLF2, MRPS12, MRPS7, MT2A, MYC, MYL9, NCOA3, NDRG1, NEDD9, NFKBIA, NFKBIZ, NQO1, NR4A1,
NR4A2, NRP1, NUPR1, ODC1, PBK, PCDHB16, PDK4, PDLIM1, PERP, PHLDA1, PKM, PLAT, PLAU, PLAUR, PLK2, PLPP3, PMAIP1, PMEPA1, PMP22, PPP1R15A, PRC1, PRNP, PRSS23, PSAP, PSAT1,
PTGS2, PTP4A3, PXDN, RBP1, RGCC, RGS2, RHOB, RHOC, RND3, RRM2, S100A10, S100A11, S100A16, S100A4, S100A6, SAT1, SDC1, SDC4, SELENOP, SERPINB8, SERPINE1, SERPINE2, SERPINH1, SGK1, SLC20A1,
SLC2A1, SLC38A2, SLC7A11, SLC7A5, SMAD6, SMAD7, SMIM29, SOCS2, SOCS3, SOX4, SOX9, SPARC, SPP1, SPRY2, SULF2, TAGLN, TAGLN2, TFRC, TGFBI, TGM2, THBD, THBS1, TIMP1, TIMP3, TINAGL1,
TM4SF1, TNC, TNFRSF12A, TOB1, TOP2A, TPM1, TRIB1, TSC22D1, TSC22D3, TUBA1A, TUBA1B, TUBB2A, TUBB4B, TUBB6, TXNIP, UBC, UBE2C, VCAN, VEGFA, VIM, VSIG2, ZFP36, ZFP36L1, ZFP36L2
